interstitial lung disease
Homo sapiens, Alliance of Genome Resources disease annotations

A lung disease that is characterized by inflammation and altered lung interstitium compromising pulmonary function and often has symptom shortness of breath, dyspnea, and/or cough.

Identifier: DOID:3082
Synonyms: alveolitis; diffuse parenchymal lung diseases; ILD; interstitial lung diseases; interstitial pneumonia; interstitial pneumonias
Parent terms: is a connective tissue disease; is a lung disease
Child terms with annotated genes: desquamative interstitial pneumonia (1); interstitial lung disease 1 (1); interstitial lung disease 2 (2); autoimmune interstitial lung, joint, and kidney disease (2); pneumoconiosis (36); granulomatosis with polyangiitis (10); pulmonary sarcoidosis (41); Langerhans-cell histiocytosis (1); idiopathic interstitial pneumonia (10); bronchiolitis obliterans (28); pulmonary fibrosis (138); extrinsic allergic alveolitis (18); Goodpasture syndrome (47)
Evidence codes: IAGP association of genotype and phenotype; IDA direct assay; IEA electronic annotation; IEP expression pattern

Associated genes (52):
- SFTPB (surfactant protein B): marker, IEP PMID:11445799 | implicated, IAGP PMID:18263595
- SFTPD (surfactant protein D): marker, IEP PMID:20459699; IEP PMID:9216212; IEP PMID:19286849
- KIT (KIT proto-oncogene, receptor tyrosine kinase): marker, IEP PMID:15887294
- VTN (vitronectin): marker, IEP PMID:20510197
- CXCL9 (C-X-C motif chemokine ligand 9): marker, IEP PMID:19816001; IEP PMID:19565490
- CXCL10 (C-X-C motif chemokine ligand 10): marker, IEP PMID:19816001; IEP PMID:19565490
- CMA1 (chymase 1): marker, IEP PMID:17334631
- HMOX1 (heme oxygenase 1): marker, IEP PMID:11727267
- NGF (nerve growth factor): marker, IEP PMID:24691584
- CCL22 (C-C motif chemokine ligand 22): marker via orthology, IEA based on Ccl22 (Rno)
- CD28 (CD28 molecule): marker, IEP PMID:20030671
- CCR2 (C-C motif chemokine receptor 2): marker, IEP PMID:16095529
- IL2 (interleukin 2): implicated, IDA PMID:21257923
- CCR5 (C-C motif chemokine receptor 5): marker, IEP PMID:18383361
- IL17RB (interleukin 17 receptor B): marker, IEP PMID:32686186
- MIF (macrophage migration inhibitory factor): implicated, IAGP PMID:20811626
- NR3C1 (nuclear receptor subfamily 3 group C member 1): marker, IEP PMID:4028852
- SFTPA1 (surfactant protein A1): marker, IEP PMID:11445799; IEP PMID:9216212
- AP3B1 (adaptor related protein complex 3 subunit beta 1): implicated, IAGP PMID:22009278
- HBB (hemoglobin subunit beta): implicated, IDA PMID:31440097
- CCL17 (C-C motif chemokine ligand 17): marker, IEP PMID:18276722 | marker via orthology, IEA based on Ccl17 (Rno)
- IL17RC (interleukin 17 receptor C): marker, IEP PMID:32686186
- ABCA3 (ATP binding cassette subfamily A member 3): implicated, IAGP PMID:15976379
- SERPINE1 (serpin family E member 1): implicated, IAGP PMID:12765340
- C4BPA (complement component 4 binding protein alpha): marker, IEP PMID:20510197
- IL4R (interleukin 4 receptor): implicated, IDA PMID:15161635
- IL13 (interleukin 13): implicated, IAGP PMID:20811626
- TLR9 (toll like receptor 9): marker, IEP PMID:18633634
- NOS3 (nitric oxide synthase 3): implicated, IAGP PMID:20811626
- MPO (myeloperoxidase): marker, IEP PMID:17643278
- IL1A (interleukin 1 alpha): implicated via orthology, IEA based on Il1a (Rno) | implicated, IAGP PMID:12528118; IAGP PMID:20811626
- IL18 (interleukin 18): marker, IEP PMID:20601655 | marker via orthology, IEA based on Il18 (Rno)
- IL1B (interleukin 1 beta): marker via orthology, IEA based on Il1b (Rno)
- ALOX5 (arachidonate 5-lipoxygenase): implicated via orthology, IEA based on Alox5 (Rno)
- CBLB (Cbl proto-oncogene B): implicated, IAGP PMID:26732495
- NOS2 (nitric oxide synthase 2): marker, IEP PMID:11789718 | implicated, IAGP PMID:24746566
- C3 (complement C3): marker, IEP PMID:20510197
- CCN2 (cellular communication network factor 2): marker via orthology, IEA based on Ccn2 (Rno)
- ATM (ATM serine/threonine kinase): implicated, IAGP PMID:20171797
- CHIT1 (chitinase 1): marker, IEP PMID:31092718
- SFTPC (surfactant protein C): implicated, IAGP PMID:16423270; IAGP PMID:19443464; IAGP PMID:15756222 | marker, IEP PMID:11445799 | implicated via orthology, IEA based on Sftpc (Mmu)
- TNF (tumor necrosis factor): implicated, IAGP PMID:20811626
- MUC1 (mucin 1, cell surface associated): marker, IEP PMID:15088311; IEP PMID:19286849; IEP PMID:15654008
- CTSS (cathepsin S): marker, IEP PMID:32515028
- BDNF (brain derived neurotrophic factor): marker, IEP PMID:24691584
- SMAD3 (SMAD family member 3): marker via orthology, IEA based on Smad3 (Rno)
- TGFB1 (transforming growth factor beta 1): implicated, IAGP PMID:19380441 | implicated via orthology, IEA based on Tgfb1 (Rno) | marker, IEP PMID:18846962; IEP PMID:19943923
- IL1RN (interleukin 1 receptor antagonist): marker, IEP PMID:8342915; IEP PMID:20404807
- HGF (hepatocyte growth factor): implicated, IAGP PMID:21520010
- IL6 (interleukin 6): marker via orthology, IEA based on Il6 (Rno)
- MMP9 (matrix metallopeptidase 9): implicated, IDA PMID:20185904 | marker, IEP PMID:17643278
- CCL2 (C-C motif chemokine ligand 2): marker, IEP PMID:20404807; IEP PMID:20056091; IEP PMID:19615053 | implicated via orthology, IEA based on Ccl2 (Rno)

Further genes annotated to more specific terms (196):
CXCL14, MARCO, CCR7, PF4V1, MFN2, PRKCB, OAS2, NTRK1, CCL4L2, ARPC2, BRD4, IGFBP5, NFE2L2, HLA-DRB1, SELP, TSLP, ELANE, HLA-DQB1, PARP1, MMP14, HLA-DPB1, BRAF, CX3CR1, JAG1, CSF2,
SERPINE2, EP300, BAX, FOXP3, CRP, VIP, ITGA4, BAD, HNRNPA3, IL33R, FCAR, IFT88, CD36, ELN, STAT3, CXCL5, IGFBP3, TLR2, ACE, GZMB, NKX2-5, CCL4, CCL4L1, IL15, EGFR,
MIR223, CLU, MIR21, RNASE3, HBA2, ABO, NTF3, MIR30A, PTK2B, CRLF2, IL17F, CCR3, CHIA, COL1A2, VEGFA, CSF1R, HSPA1A, CCL5, CD40LG, IL4, HSPA1L, KIF3A, AKT1, PTGS2, IL17A,
SYK, GC, NOD2, KEAP1, THBD, APOA1, IGF1, MIR31, DDR1, GCH1, PDCD1, IL2RA, TNFRSF1B, CXCL12, MAPT, HBA1, SCGB1A1, CCR4, FGFR2, CYP2E1, ACKR1, MMP1, TNC, HSP90AB1, RORA,
TGFBR2, ANXA1, EDN1, CCR8, SFTPA2, IL10, RAPGEF1, HSP90AA4P, CXCL8, FCGR3A, HABP2, SMAD4, TNFRSF1A, MMP12, CFLAR, HSPA1B, CCL7, DEFB1, CD86, EPHX1, LTA, MMP13, FAM111B, AGT, ADA,
FOSL2, HSP90AB3P, BCL2, KLRK1, PLAU, MAPK8, CHI3L1, IL18R1, ICAM1, DUSP1, PF4, CDH1, MMP3, B3GAT1, XCL1, BDKRB1, CFTR, CHRM3, MBL2, BTNL2, GSTP1, F3, CX3CL1, POT1, COPA,
CD80, SETD2, MUC5B, EHMT2, NEDD4L, VWF, NOTCH1, AGTR1, MAPK14, TWIST1, EGR1, TAP1, COL1A1, TIMP1, ARG1, CAT, CCL21, STAT1, HSPD1, CTLA4, DEFB4A, NTRK2, SMAD2, RTEL1, CCL11,
PDGFRA, MIR184, CCL19, CXCL11, MTOR, TOP2A, SMAD6, GSTM1, TERT, XCL2, CYSLTR1, MUC5AC, DNM1L, AGER, SLC40A1, HSP90AA1, SLIT2, CXCR3, MICA, CSF1, TFPI
